Gene list: positive regulation of secretion by cell (GO:1903532)
Species: Caenorhabditis elegans
Database: WormEnrichr library GO Biological Process GeneRIF
Set type: genes linked to the term through PubMed papers that mention both

Genes (22):
blmp-1 ced-3 ced-4 ced-9 dapk-1 dre-1 dsh-2 egl-1 fpn-1.1 let-99 lgl-1 mig-5 pinn-1 pmk-3 pros-1 sma-10 sma-6 sydn-1 tom-1 unc-13 unc-18 unc-8
